flufenamic acid
Homo sapiens, DrugCentral

Targets (19):
- AKR1B1 (aldo-keto reductase family 1 member B): pIC50 4; enzyme
- AKR1B10 (aldo-keto reductase family 1 member B10): pIC50 6.12; enzyme
- AKR1C1 (aldo-keto reductase family 1 member C1): pIC50 5.22; enzyme
- AKR1C2 (aldo-keto reductase family 1 member C2): pIC50 6; enzyme
- AKR1C3 (aldo-keto reductase family 1 member C3): pIC50 6.1; enzyme
- AR (androgen receptor): pIC50 4.12; nuclear hormone receptor
- KCNK2 (potassium two pore domain channel subfamily K member 2): pEC50 4; ion channel
- KCNT2 (potassium sodium-activated channel subfamily T member 2): activator; pEC50 8.85; ion channel
- MPO (myeloperoxidase): pIC50 5.74; enzyme
- NAPRT (nicotinate phosphoribosyltransferase): pKi 11; enzyme
- PTGS1 (prostaglandin-endoperoxide synthase 1): inhibitor; mechanism of action; pIC50 5.52; enzyme
- PTGS2 (prostaglandin-endoperoxide synthase 2): inhibitor; mechanism of action; pIC50 6.93; enzyme
- TAS2R14 (taste 2 receptor member 14): agonist; pEC50 6.863; gpcr
- TEAD4 (TEA domain transcription factor 4): pIC50 4.27; transcription factor
- TRPA1 (transient receptor potential cation channel subfamily A member 1): pEC50 5.16; ion channel
- TRPM2 (transient receptor potential cation channel subfamily M member 2): pIC50 4.15; ion channel
- TRPM4 (transient receptor potential cation channel subfamily M member 4): pIC50 5.55; ion channel
- TRPM5 (transient receptor potential cation channel subfamily M member 5): pIC50 4.62; ion channel
- TTR (transthyretin): pKd 7.25; secreted
